# increased CD8-positive, alpha-beta memory T cell number

Organism: Mus musculus
Source: Mouse Genome Informatics, Mammalian Phenotype annotations of single-gene genotypes

increased number of CD8-positive, alpha-beta T cells with memory phenotype indicated by being CD45RO and CD127-positive, or also described as being CD25-negative, CD44-high, and CD122- high

Genes whose perturbation gives this phenotype (18):
- Lair1 (leukocyte-associated Ig-like receptor 1): Lair1<tm1.1Jco>/Lair1<tm1.1Jco> PMID:22156345
- Pax5 (paired box 5): Pax5<m3Btlr>/Pax5<m3Btlr>
- Arhgef1 (Rho guanine nucleotide exchange factor 1): Arhgef1<tm1a(EUCOMM)Wtsi>/Arhgef1<tm1a(EUCOMM)Wtsi>
- Bach2 (BTB and CNC homology, basic leucine zipper transcription factor 2): Bach2<tm1a(EUCOMM)Wtsi>/Bach2<tm1a(EUCOMM)Wtsi>
- Cxcr2 (C-X-C motif chemokine receptor 2): Cxcr2<tm1a(EUCOMM)Wtsi>/Cxcr2<tm1a(EUCOMM)Wtsi>
- Rasgrp1 (RAS guanyl releasing protein 1): Rasgrp1<m1Btlr>/Rasgrp1<m1Btlr>
- Diaph1 (diaphanous related formin 1): Diaph1<m3Btlr>/Diaph1<m3Btlr>
- Ptpn6 (protein tyrosine phosphatase, non-receptor type 6): Ptpn6<m4Btlr>/Ptpn6<m4Btlr>
- Pik3r1 (phosphoinositide-3-kinase regulatory subunit 1): Pik3r1<m1Btlr>/Pik3r1<m1Btlr>
- Bcl3 (B cell leukemia/lymphoma 3): Bcl3<m2Btlr>/Bcl3<m2Btlr>
- Syk (spleen tyrosine kinase): Syk<tm2.1(ZAP70)Fkfr>/Syk<tm2.1(ZAP70)Fkfr> PMID:22728826
- Cd22 (CD22 antigen): Cd22<m5Btlr>/Cd22<m5Btlr>
- Pnp (purine-nucleoside phosphorylase): Pnp<m2Btlr>/Pnp<m2Btlr>
- Elmo1 (engulfment and cell motility 1): Elmo1<M1Btlr>/Elmo1<M1Btlr>
- Gk5 (glycerol kinase 5): Gk5<m5Btlr>/Gk5<m5Btlr>
- Atm (ataxia telangiectasia mutated): Atm<m6Btlr>/Atm<m6Btlr>
- Themis (thymocyte selection associated): Themis<m3Btlr>/Themis<m3Btlr>; Themis<m5Btlr>/Themis<m5Btlr>
- Dnajc3 (DnaJ heat shock protein family (Hsp40) member C3): Dnajc3<m1Btlr>/Dnajc3<m1Btlr>

Further genes annotated to more specific terms (66):
- Casp8 (caspase 8)
- Itk (IL2 inducible T cell kinase)
- Ptprc (protein tyrosine phosphatase receptor type C)
- Jak3 (Janus kinase 3)
- Tnfrsf1a (tumor necrosis factor receptor superfamily, member 1a)
- Cimap2 (ciliary microtubule associated protein 2)
- Cpm (carboxypeptidase M)
- Ctsl (cathepsin L)
- Vav1 (vav guanine nucleotide exchange factor 1)
- Duoxa2 (dual oxidase maturation factor 2)
- Ppp3cb (protein phosphatase 3, catalytic subunit, beta isoform)
- Tnk2 (tyrosine kinase, non-receptor, 2)
- Zap70 (zeta-chain (TCR) associated protein kinase)
- Tap2 (transporter 2, ATP-binding cassette, sub-family B (MDR/TAP))
- Cd8b1 (CD8 subunit beta 1)
- Cd3e (CD3 antigen, epsilon polypeptide)
- Nlrp1a (NLR family, pyrin domain containing 1A)
- Nup210 (nucleoporin 210)
- Ptpn22 (protein tyrosine phosphatase, non-receptor type 22 (lymphoid))
- Lepr (leptin receptor)
- Ikzf1 (IKAROS family zinc finger 1)
- Ctla4 (cytotoxic T-lymphocyte-associated protein 4)
- Stk4 (serine/threonine kinase 4)
- Nub1 (negative regulator of ubiquitin-like proteins 1)
- Inpp5d (inositol polyphosphate-5-phosphatase D)
- Il2rb (interleukin 2 receptor, beta chain)
- Dusp5 (dual specificity phosphatase 5)
- Ighg2c (immunoglobulin heavy constant gamma 2C)
- Dock8 (dedicator of cytokinesis 8)
- Klk10 (kallikrein related-peptidase 10)
- Nckap1l (NCK associated protein 1 like)
- Dcaf5 (DDB1 and CUL4 associated factor 5)
- Dclre1c (DNA cross-link repair 1C)
- Cd38 (CD38 antigen)
- Snrnp40 (small nuclear ribonucleoprotein 40 (U5))
- Fgl1 (fibrinogen-like protein 1)
- Stat1 (signal transducer and activator of transcription 1)
- Parp1 (poly (ADP-ribose) polymerase family, member 1)
- Prkdc (protein kinase, DNA activated, catalytic polypeptide)
- Pepd (peptidase D)
- Psmb11 (proteasome (prosome, macropain) subunit, beta type, 11)
- Dcaf15 (DDB1 and CUL4 associated factor 15)
- Tbx21 (T-box 21)
- Ube3c (ubiquitin protein ligase E3C)
- Rag1 (recombination activating 1)
- Pank2 (pantothenate kinase 2)
- Hbs1l (Hbs1-like (S. cerevisiae))
- Xrcc5 (X-ray repair complementing 5)
- Dicer1 (dicer 1, ribonuclease type III)
- Rac2 (Rac family small GTPase 2)
- Spred1 (sprouty protein with EVH-1 domain 1, related sequence)
- Apbb1ip (amyloid beta precursor protein binding family B member 1 interacting protein)
- Dock2 (dedicator of cyto-kinesis 2)
- Rorc (RAR-related orphan receptor gamma)
- Dck (deoxycytidine kinase)
- Bud13 (BUD13 homolog)
- Lmbr1l (limb region 1 like)
- Zbtb1 (zinc finger and BTB domain containing 1)
- Tmprss6 (transmembrane serine protease 6)
- Fbxo7 (F-box protein 7)
- Tnfrsf9 (tumor necrosis factor receptor superfamily, member 9)
- Lig4 (ligase IV, DNA, ATP-dependent)
- Nxn (nucleoredoxin)
- Krt1 (keratin 1)
- Plcg2 (phospholipase C, gamma 2)
- Nfkb1 (nuclear factor of kappa light polypeptide gene enhancer in B cells 1, p105)

Identifier: MP:0010838
Synonyms: increased CD8-positive, alpha-beta memory T lymphocyte number; increased CD8-positive, alpha-beta memory T-cell number; increased CD8-positive, alpha-beta memory T-lymphocyte number; increased T.8Mem.Sp number
Parent terms: is a increased memory T cell number; is a increased CD8-positive, alpha-beta T cell number; is a abnormal CD8-positive, alpha-beta memory T cell number
Child terms with annotated genes: increased central memory CD8-positive, alpha-beta T cell number (34); increased effector memory CD8-positive, alpha-beta T cell number (60)
